Organism: Caenorhabditis elegans
Source: WormEnrichr library Anatomic Associations WormBase 2018
Set type: genes associated with an anatomical structure

Genes (27):
- cam-1 (Tyrosine-protein kinase receptor cam-1)
- coel-1 (Tubulin-specific chaperone cofactor E-like protein)
- coq-8 (Atypical kinase coq-8, mitochondrial)
- dbl-1 (Protein dbl-1)
- dkf-2 (Serine/threonine-protein kinase dkf-2)
- efn-2 (Ephrin RBD domain-containing protein)
- fax-1 (Nuclear hormone receptor family member fax-1)
- flp-1 (SQPNFLRF-amide)
- gcy-29 (Receptor-type guanylate cyclase gcy-29)
- inx-12 (Innexin-12)
- inx-18 (Innexin)
- inx-19 (Innexin-19)
- inx-2 (Innexin-2)
- inx-6 (Innexin-6)
- inx-7 (Innexin;Innexin-7)
- inx-8 (Innexin-8)
- inx-9 (Innexin)
- let-60 (Ras protein let-60)
- ncs-1 (Neuronal calcium sensor 1)
- ntc-1 (Nematocin)
- sox-2 (HMG box domain-containing protein;Transcription factor sox-2)
- tax-6 (Serine/threonine-protein phosphatase 2B catalytic subunit)
- unc-42 (Homeobox protein unc-42)
- unc-47 (Vesicular GABA transporter)
- unc-7 (Innexin;Innexin unc-7)
- unc-9 (Innexin;Innexin unc-9)
- vab-2 (Ephrin RBD domain-containing protein)

Set: AVKL(WBbt:0003845)
